Transcription factor: NFYC (nuclear transcription factor Y subunit gamma)
Species: Homo sapiens
Database: ChEA3 tissue library, hematopoietic
Content: genes co-expressed with the factor in samples of this tissue

Co-expressed genes (300):
PDLIM1P4, SLC7A10, ZNF415P1, RP11-276H19.4, LAGE3P1, SPTLC1P4, NHP2P2, ACP4, MTCO3P28, RARRES2P2, ADA, RP11-51L5.7, NDUFS5P3, MFSD6, CD180, RP11-356O22.4, TMPRSS6, NAP1L5, TXNDC11, RP11-335F8.2, MIP, CAMK2N2, CYCSP38, AC010904.1, GTF3C2,
ANKH, ASTE1, OR2T29, COQ10A, SLC7A5P1, KLF3P1, TRMO, RP11-51L5.5, MTCO3P11, RP11-475I24.7, CIP2A, RP11-397P13.6, GLCCI1, GAPDHP19, ULK4P3, RPL7P14, CHCHD2P9, AC008984.6, METTL17, ABHD3, PPP4R1L, RAC1P7, MLST8, TXNP4, TUBB4BP3,
SPTLC1, KIFAP3, BCAN, RP11-274B21.13, PRPS1L1, ANXA9, AXL, COX19, WASHC2A, PABPC1P3, SYPL1, HMGN2P15, PEBP1P3, CCNJP2, CTB-85P21.1, COCH, SPATC1, AMMECR1L, RP11-384K6.6, CHRM4, STAG3L2, DUSP26, NOTCH2P1, AC004941.5, HMGN2P13,
RP11-613H2.3, MOB3C, MLXIP, HPS5, LRRC18, MSRB1P1, OVOL2, PGK2, NUP42, RPL31P60, POLR2G, RP11-555H23.1, RP11-65N13.6, RP11-42O15.2, POLR2D, GARIN5B, ASAP1, NECAB3, YWHAQP6, ENKD1, NSD1, AC005077.7, RP11-291L22.9, CTC-431G16.3, RHOQP3,
ITCH, TRIM60P18, RNF5P1, CLUHP10, MED16, HTR5A, RP11-218F4.2, AC006026.9, CIMIP4, SLAIN2, RP11-895M11.2, RHOBTB1, VASH1, OR2T5, AC007679.1, CCAR2, DYNLT3, KLF2P1, PGDP1, MIS18BP1, ZNF573, SAMD8, CRELD2, RP11-216N21.1, RP11-242D8.3,
NDUFV2, ZNF69, SEMA3B, INTS12, DNAJC7, PRDX3P1, RPL35AP35, ANKAR, AC015849.14, CNOT4, NDUFV2P1, TCP11L1, RP11-413E6.11, RARRES2P1, RP11-822P1.1, PQBP1, RP11-215I16.1, AC006499.4, TRMT112P5, AC114973.1, SLC9A3P1, USP12PY, DNAJC28, ALKBH3, FAM131A,
RP11-504E21.1, RP5-1147A1.1, LRTOMT, CTC-543D15.1, AC010240.2, MTND4LP9, OR5BE1P, SUMO2P7, RP5-1003J2.4, ZNF493, OR8B10P, NIPAL1, ACRBP, PDLIM1P3, DHPS, MYEF2, ATP8B1, FKRP, TLK1P1, RP11-812E19.10, RP11-76H14.2, HERC2P8, AC025263.3, ZEB2P1, CCDC163,
HERC2P5, PFKFB2, ERAS, AC138645.1, RPL13AP23, SPDYE2, CNTRL, GS1-466O4.2, TCAM1P, CROT, AC004069.1, RP1-305G21.1, SIVA1, NDUFB7, MTND3P24, FTH1P9, PARVB, DHX8, IGFL1P1, KRTAP19-10P, FMO3, BZW1P1, DCTN5, MKRN4P, ANKRD44,
RP11-761B3.1, UCHL3, ANKRD20A1, ATP1A2, RPS2P55, TNFAIP8, METTL21A, SAE1, NIPA2P2, OR4D11, ADAM29, RP11-652G5.1, TPI1P3, KHSRPP1, SPATS2L, RPS2P4, RP13-228J13.8, CCDC24, OR4D2, UBBP5, DNAL1, PSMA6P4, PLEKHG6, RPL23AP49, POLR3K,
PPM1J, MTND4LP12, RP1-305B16.3, ZNF823, VPS28, CPA6, WNT4, GPR83, AP001258.5, RP5-878I13.1, VDAC1P7, MRAP, RP11-235D19.4, RP11-52B19.10, HMGN2P31, RPL7AP57, PBRM1, STRA13, DMC1, DNAH3, GCNT3, SPDYE2B, PPP1R16B, GXYLT1, CTD-2037K23.1,
USP50, KRTAP6-2, PPIAP25, RPL7AP30, RPL7AP8, PSMB3, IGLL3P, SHISA5, RP11-266I3.7, RP11-347C12.1, RPS27P16, SLC16A12, PRR3, RP11-439I14.1, SPDYE4, PHF10, APOB, MTCO2P16, VTI1BP4, BRMS1, RPL15P18, AC009237.4, AC018892.8, ANAPC15, OCLN,
AP000351.1, TRPS1, RP11-639F1.3, AC004953.1, RP11-599B13.6, RPS7P13, CIBAR1P2, CPLX4, SYNPO2L, FRMD1, MAS1, MARK2P8, LY96, AC007560.1, ZNF559, HLA-DPB1, METTL21AP1, RP11-767N6.2, DYDC2, IGHV1-58, ZNRD2, RP11-216N14.10, LINC00265-2P, ACTBP2, DCPS
